Spinal Chordoma
Homo sapiens, miEAA, HMDD precursor

microRNAs (3):
hsa-mir-1237 hsa-mir-140 hsa-mir-574
